trigeminal nerve structural organization
Xenopus laevis, Gene Ontology annotations

The process that contributes to the act of creating the structural organization of the oculomotor nerve. This process pertains to the physical shaping of a rudimentary structure. The trigeminal nerve is composed of three large branches. They are the ophthalmic (V1, sensory), maxillary (V2, sensory) and mandibular (V3, motor and sensory) branches. The sensory ophthalmic branch travels through the superior orbital fissure and passes through the orbit to reach the skin of the forehead and top of the head. The maxillary nerve contains sensory branches that reach the pterygopalatine fossa via the inferior orbital fissure (face, cheek and upper teeth) and pterygopalatine canal (soft and hard palate, nasal cavity and pharynx). The motor part of the mandibular branch is distributed to the muscles of mastication, the mylohyoid muscle and the anterior belly of the digastric. The mandibular nerve also innervates the tensor veli palatini and tensor tympani muscles. The sensory part of the mandibular nerve is composed of branches that carry general sensory information from the mucous membranes of the mouth and cheek, anterior two-thirds of the tongue, lower teeth, skin of the lower jaw, side of the head and scalp and meninges of the anterior and middle cranial fossae.

Identifier: GO:0021637
Synonyms: trigeminal nerve structural organisation
Parent terms: is a cranial nerve structural organization; part of trigeminal nerve morphogenesis
Aspect: biological process
Evidence codes: IEA electronic annotation

Genes annotated directly (3):
- plxna3.L (plexin A3 L homeolog): acts upstream of or within, IEA
- plxna4.L (plexin A4 L homeolog): acts upstream of or within, IEA
- plxna4.S (plexin A4 S homeolog): acts upstream of or within, IEA
